# positive regulation of lung alveolus development

Organism: Canis lupus familiaris
Source: Gene Ontology annotations
Aspect: biological process
Evidence codes: ISS sequence or structural similarity

Any process that activates or increases the frequency, rate or extent of lung alveolus development.

Genes annotated directly (1):
- WFDC2 (WAP four-disulfide core domain 2): involved in, ISS

Identifier: GO:1904655
Synonyms: positive regulation of alveolarization; positive regulation of alveologenesis; up regulation of alveolarization; up regulation of alveologenesis; up regulation of lung alveolus development; up-regulation of alveolarization
Parent terms: is a positive regulation of developmental process; is a positive regulation of multicellular organismal process; is a regulation of lung alveolus development
Regulates: positively regulates lung alveolus development
